ZNF513 (zinc finger protein 513)
Homo sapiens, ChEA3 tissue library, heart

Content: genes co-expressed with the factor in samples of this tissue

Co-expressed genes (300):
GMEB2, TARBP2, CCHCR1, KXD1, CSK, NFKBID, PTPN6, CACTIN, PTPRN2, EPHB6, SPATA33, SLC25A38, PACC1, ESPNL, ADAMTS7P3, TTLL11, DNALI1, MED19, MEN1, PRKCD, NIF3L1, TESK2, RGL4, ZNF239, TTLL10,
SLC7A4, BSN, CTNNA2, NACAD, SLC13A3, SLC25A25, BANK1, GP1BA, SORCS2, OSM, FOXD1, GLRA4, DAPK3, HSPA8P5, MCHR1, SH2D4B, FKBP1C, COL6A5, WNT4, GPR88, DRC1, KRT8P37, KRT8P13, WDR87, ELMOD1,
RP11-510M2.4, OR5M7P, RP11-359P18.7, OR2T3, RP11-146F11.3, SYCN, DBX1, MARK2P17, RP11-578F21.4, SLC25A1P1, KRT8P34, KRT83, KRT8P21, OR10G9, AC009120.8, CYP4F22, FAM170A, HDGFL1, GPR32, MUCL1, OR2T34, VN1R64P, KRT8P42, AC018442.1, GOLM2P1,
RP11-209D20.2, FEN1P1, RPL23AP75, CPT1C, NMUR2, KRT8P50, RP11-482L11.1, CALHM4, ZNF414, AMER2, RP11-334L9.1, MIA2, RP11-713H12.2, FAM186B, TMEM218, RBP5, RP4-673D20.3, ZNF177, TRPM8, EVC2, FPR2, RPSAP52, OPRK1, STPG1, TLCD3B,
F2, RTN4RL2, RGSL1, TAGAP, ADAMTS17, CYP27C1, TRPV3, CHRNB2, SLC6A20, C7orf25, NWD1, HOXA11, SLC10A6, FAM227B, DPY19L2P3, RNF19B, SEC14L4, OSBP2, CUX2, SLAMF6, SLC35D4, ABHD1, TRAF4, KLHL29, QTRT2,
LRAT, DHRS2, SNX20, PABPC5, MOB2, PPP1R1B, ZNF584, LBX2, ALOX5AP, SLC35E2A, ZNF596, APBA1, HTN1, ZNF350, WRNIP1, LEO1, ELFN1, RPH3AL, FIGNL2, STK31, SLC14A2, IDH3B, NCR3LG1, ZNF112, TMUB1,
KIF3C, NECTIN3, SMAD7, HOMER2, MLLT3, NFATC1, BIN2, MAPK13, GRID2, WDFY4, CEP128, AGPAT3, GLB1L3, CHST14, STX11, TRAPPC4, SLC11A2, ZMIZ2, EDC4, NAB2, TMEM200C, MRPS5, CIZ1, GTPBP1, SYK,
CFI, CDR2, THSD1, KEAP1, SALL4P5, RSKR, H4C1, CYP4F29P, PLPP2, SNW1, MC1R, WDR72, SCYL1, ZDHHC18, CLEC16A, UVRAG, SPAG16, KRT8P46, NPTXR, RIC3, LRRC8C, RIOX2, PANK2, TRIM47, PKD1P6,
APLF, RPGR, FKBP1A, KBTBD6, INTS7, OLA1P3, STAMBP, DIP2A, CCDC82, AC087499.5, NANOG, MYD88, ERCC6, CYP17A1, RGS2, FEN1, RSAD2, CC2D2A, IFIT2, HERC2P9, ALG1L1P, PXK, DHX38, FHOD1, GTF2E2,
IRX3, EEF1E1, FAR2P1, RARRES2, AFTPH, SCNM1, MYBL1, WRAP53, PLCB2, LGI4, ADGRA3, NUP54, GABBR2, SLC9A6, RUBCN, WFDC1, PCGF1, CRLF3, MTF1, ZBTB46, HCLS1, SLC6A9, TBCK, SNX14, MINK1,
MGST1, STAG3L2, RP11-5P22.1, SAMD9, PPIAP25, LAMC2, BLOC1S1, CNPPD1, TPRG1L, NUP42, SCARA3, ROCK1P1, CARD14, RAB3D, PPP6R1, LPCAT1, CDC16, STAB2, ADGRF1, SEMA7A, SLC9A1, BCL9L, DGKA, C5AR1, KDM4A,
RASEF, RAG2, KAT7, CAPN10, TAP2, ZNF639, MR1, GOLGA6L4, SLC9A8, REXO1L6P, KATNBL1, FAIM2, RASSF2, PRDM5, ACSM2B, CDK16, ACSM2A, FAM184A, C15orf61, NUDT22, HSBP1, EIF3B, ADH1A, GREB1, CIAO1
